autosomal recessive spinocerebellar ataxia 4
Rattus norvegicus, Alliance of Genome Resources disease annotations

An autosomal recessive cerebellar ataxia characterized by ataxic gait with spasticity, hyperreflexia of the lower limbs, and mitochondrial defects that has material basis in homozygous or compound heterozygous mutation in the VPS13D gene on chromosome 1p36.22-p36.21.

Identifier: DOID:0111611
Synonyms: autosomal recessive cerebellar ataxia-saccadic intrusion syndrome; SCA24; SCAR4; SCASI; spinocerebellar ataxia 24; spinocerebellar ataxia with saccadic intrusions
Parent terms: is a autosomal recessive cerebellar ataxia
Evidence codes: IEA electronic annotation

Associated genes (3):
- Vps13a (vacuolar protein sorting 13 homolog A): implicated via orthology, IEA based on VPS13 (Sce)
- Vps13c (vacuolar protein sorting 13 homolog C): implicated via orthology, IEA based on VPS13 (Sce)
- Vps13d (vacuolar protein sorting 13 homolog D): implicated via orthology, IEA based on VPS13D (Hsa), Vps13D (Dme)
